autosomal recessive intellectual developmental disorder 41
Danio rerio, Alliance of Genome Resources disease annotations

An autosomal recessive intellectual developmental disorder that has material basis in homozygous or compound heterozygous mutation in the KPTN gene on chromosome 19q13.

Identifier: DOID:0081206
Synonyms: KPTN-RELATED CONDITION; KPTN-RELATED DISORDERS; MACROCEPHALY-DEVELOPMENTAL DELAY SYNDROME; mental retardation, autosomal recessive 41; MRT41
Parent terms: is a autosomal recessive intellectual developmental disorder
Evidence codes: IEA electronic annotation

Associated genes (1):
- kptn (kaptin, actin binding protein): implicated via orthology, IEA based on KPTN (Hsa), Kptn (Mmu)
